azurophil granule
Homo sapiens, Harmonizome dataset COMPARTMENTS Text-mining Protein Localization Evidence Scores

Primary lysosomal granule found in neutrophil granulocytes. Contains a wide range of hydrolytic enzymes and is released into the extracellular fluid. (Gene Ontology, GO_0042582)

Set type: cellular component
Association: protein-cellular component associations from automated text-mining of biomedical literature
Measurement: association by text-mining

Genes (80):
- MPO (myeloperoxidase)
- CTSG (cathepsin G)
- LTF (lactotransferrin)
- PRTN3 (proteinase 3)
- ELANE (elastase, neutrophil expressed)
- BPI (bactericidal permeability increasing protein)
- AZU1 (azurocidin 1)
- GUSB (glucuronidase beta)
- LYZ (lysozyme)
- CEBPE (CCAAT enhancer binding protein epsilon)
- CEACAM8 (CEA cell adhesion molecule 8)
- CLC (Charcot-Leyden crystal galectin)
- ITGAM (integrin subunit alpha M)
- DEFA3 (defensin alpha 3)
- CD63 (CD63 molecule)
- KLK8 (kallikrein related peptidase 8)
- C5AR1 (complement C5a receptor 1)
- DECR1 (2,4-dienoyl-CoA reductase 1)
- ALPG (alkaline phosphatase, germ cell)
- ALPL (alkaline phosphatase, biomineralization associated)
- ALPP (alkaline phosphatase, placental)
- PNN (pinin, desmosome associated protein)
- ACP3 (acid phosphatase 3)
- IRF2BP1 (interferon regulatory factor 2 binding protein 1)
- LMX1B (LIM homeobox transcription factor 1 beta)
- CSF2 (colony stimulating factor 2)
- DEFA4 (defensin alpha 4)
- CLEC3B (C-type lectin domain family 3 member B)
- EPX (eosinophil peroxidase)
- ANXA11 (annexin A11)
- HCK (HCK proto-oncogene, Src family tyrosine kinase)
- CTRL (chymotrypsin like)
- CSF3R (colony stimulating factor 3 receptor)
- CR1 (complement C3b/C4b receptor 1 (Knops blood group))
- SRGN (serglycin)
- STX3 (syntaxin 3)
- CD177 (CD177 molecule)
- LBP (lipopolysaccharide binding protein)
- FCGR3A (Fc gamma receptor IIIa)
- SERPINB1 (serpin family B member 1)
- RAB27B (RAB27B, member RAS oncogene family)
- SERPINA1 (serpin family A member 1)
- ALOX5AP (arachidonate 5-lipoxygenase activating protein)
- CAMP (cathelicidin antimicrobial peptide)
- SLPI (secretory leukocyte peptidase inhibitor)
- CSF3 (colony stimulating factor 3)
- IL11 (interleukin 11)
- CD34 (CD34 molecule)
- IRX2-DT (IRX2 divergent transcript)
- CEACAM6 (CEA cell adhesion molecule 6)
- STX4 (syntaxin 4)
- FGR (FGR proto-oncogene, Src family tyrosine kinase)
- CELA1 (chymotrypsin like elastase 1)
- MALL (mal, T cell differentiation protein like)
- VAMP8 (vesicle associated membrane protein 8)
- STXBP2 (syntaxin binding protein 2)
- RAC2 (Rac family small GTPase 2)
- NCF2 (neutrophil cytosolic factor 2)
- CXCR1 (C-X-C motif chemokine receptor 1)
- TCN1 (transcobalamin 1)
- RBP3 (retinol binding protein 3)
- ANXA1 (annexin A1)
- MMP9 (matrix metallopeptidase 9)
- SNAP23 (synaptosome associated protein 23)
- CFD (complement factor D)
- PHB2 (prohibitin 2)
- TNF (tumor necrosis factor)
- FPR1 (formyl peptide receptor 1)
- CTSC (cathepsin C)
- SUPT20H (SPT20 homolog, SAGA complex component)
- CD69 (CD69 molecule)
- HLA-A (major histocompatibility complex, class I, A)
- STX2 (syntaxin 2)
- FCGR2A (Fc gamma receptor IIa)
- IL3 (interleukin 3)
- IL5 (interleukin 5)
- SLC20A2 (solute carrier family 20 member 2)
- SELP (selectin P)
- AP3B1 (adaptor related protein complex 3 subunit beta 1)
- CXCL8 (C-X-C motif chemokine ligand 8)
